Disease: basal ganglia calcification, idiopathic, 4
Species: Homo sapiens
Database: GenCC gene-disease validity submissions
Identifier: MONDO:0014004

Genes (1):
- PDGFRB (platelet derived growth factor receptor beta): moderate (autosomal dominant, Ambry Genetics); strong (autosomal dominant, Genomics England PanelApp); strong (autosomal dominant, Labcorp Genetics (formerly Invitae)) PMID:23255827 PMID:23913003; strong (autosomal dominant, PanelApp Australia) PMID:23255827 PMID:30979360
